Organism: Mus musculus
Source: MSigDB 2026.2.Mm, Mammalian Phenotype Ontology

Members (198):
Eif2a, Fer, Usp15, Mgll, Grin2b, Mir142, Capza1, Hs3st3a1, Bin2, Atg4b, Kit, Runx1, Chrac1, Slc24a3, Pld1, Shmt1, Jak2, Catip, Cisd1, Plpp6, Rtp4, Cd300a, Ube2d1, Mettl23, Wdr1,
Cbx5, Trex1, Fbn1, Ly6g6d, Fbxl20, Fndc9, Dhx9, Foxp3, Elovl5, Gpr17, Pde10a, Mpz, Dpp9, Snca, Man2a1, Capza2, Dnpep, Hmgb1, Slc29a3, Id3, Sik3, Ehmt1, Nhp2, Acmsd, Pbrm1,
Stim1, Cog6, Gtf2e2, Wac, Polr3a, Magix, Zcchc17, Gp1bb, Alkbh8, Sytl1, Ahcyl1, Rtn4, Ptp4a2, Rhpn1, Zfp637, Rnf168, Tomt, Vwf, Pdzd8, Pdlim1, Xrcc5, C1galt1, Arpc1b, Faah, Gemin5,
Peds1, Tpm4, Defb14, Etv4, Nfe2l2, Pik3c2a, Msi2, Uchl1, Jade3, Gcnt1, Hnrnph1, Gp1ba, Cnot6l, Grn, Stard10, Trappc2l, Zdhhc5, Chsy3, Mpig6b, Mtmr1, Ncf2, Rasgrp4, Abi3bp, Snx14, Polb,
Grp, Ceacam5, Gnl1, Lyn, Tpo, Thpo, Ampd2, Nudt19, Limd1, Trappc10, Gt(ROSA)26Sor, Lepr, Cpt1a, Ptprs, Mtmr2, Acbd5, Rnaseh2a, Bcorl1, Usp32, Arvcf, Baz1a, Edem1, Dynlrb2, Pum2, Rasa3,
C2cd4b, Arhgef3, Zscan10, Trmt2a, Camkmt, Entpd1, Ampd1, Ctsz, Tnip1, Pla2g2f, Mpl, Ssc5d, Parp12, Rabggta, Pdlim7, Cxcl17, Tagln2, Prkab1, Trappc9, Pes1, Gata1, Tcf7l2, Sgms1, Phf20l1, Samd9l,
Tbc1d22a, Strbp, Stra6l, Abcg5, Kdm1a, Crppa, Ppia, Nbeal2, Zswim1, Rnf114, 4930404H24Rik, Herc1, Cyba, Larp4b, Klf7, Fbxl19, Ctso, Hbs1l, Mmp13, Rab23, Nsg1, Tceal9, Grm7, Emcn, Gp9,
Mfsd1, Oprl1, Stk10, Gpsm2, Slfn14, Abcg8, Larp1, Arhgap10, Zfpm1, Hipk3, Tnks, Rit1, Ppil6, Edc3, Tuba4a, Lpin2, Mllt6, Cavin3, Cct3, Golph3, St3gal4, Arhgap30, Irgm1

Gene list: MP_INCREASED_MEAN_PLATELET_VOLUME
increased average content of platelet cells over normal
Exact source: MP:0002599
